Organism: Homo sapiens
Source: Human Protein Atlas

Genes (412):
- ABCB9 (ATP binding cassette subfamily B member 9): (validated, p 2.04e-4)
- ABCC10: (validated, p 7.48e-4)
- ABTB3: (validated, p 1.80e-4)
- ACTMAP: (potential, p 1.55e-5)
- ADAM12: (validated, p 3.63e-5)
- AKR1B10: (validated, p 5.94e-4)
- ALDH18A1: (potential, p 8.73e-4)
- ALG3: (validated, p 1.32e-5)
- ANAPC11: (potential, p 8.78e-4)
- ANLN: (validated, p 2.73e-6)
- AP2M1: (potential, p 4.34e-4)
- AP4M1: (potential, p 8.30e-4)
- APLP1: (validated, p 6.83e-5)
- APOBEC3A: (potential, p 1.24e-4)
- APOBEC3B: (validated, p 7.16e-4)
- ARHGAP11A: (potential, p 2.28e-5)
- ARPC3: (validated, p 3.72e-5)
- ASF1B: (validated, p 1.59e-6)
- ASIP: (validated, p 2.34e-4)
- ASPM: (potential, p 7.81e-6)
- ATP2A1: (validated, p 1.25e-4)
- ATP5F1E (ATP synthase F1 subunit epsilon): (potential, p 8.56e-4)
- ATXN2L: (validated, p 1.45e-4)
- AURKA: (validated, p 6.11e-6)
- AURKB: (validated, p 5.06e-4)
- B4GALNT4: (potential, p 2.77e-4)
- B4GALT7: (potential, p 4.95e-4)
- BACE2: (validated, p 8.43e-4)
- BAIAP2L1 (BAR/IMD domain containing adaptor protein 2 like 1): (validated, p 1.02e-4)
- BANF1: (validated, p 3.54e-4)
- BCL2L12: (validated, p 1.71e-7)
- BDKRB1: (validated, p 7.15e-5)
- BEST1: (validated, p 8.62e-4)
- BIRC5: (validated, p 1.21e-7)
- BOLA2B: (validated, p 3.51e-5)
- BORA (BORA aurora kinase A activator): (validated, p 1.80e-4)
- BUB1: (validated, p 3.02e-4)
- BUB1B: (validated, p 1.26e-5)
- C11orf24: (potential, p 2.43e-4)
- C11orf98: (validated, p 2.72e-4)
- C1orf122: (validated, p 4.37e-4)
- C1orf53: (validated, p 1.90e-6)
- C1QL1: (validated, p 8.66e-4)
- C21orf58: (validated, p 4.32e-4)
- C5orf34: (potential, p 6.16e-4)
- C8orf76: (validated, p 2.14e-4)
- CAD: (validated, p 3.48e-4)
- CALU (calumenin): (potential, p 3.06e-4)
- CANT1: (potential, p 2.46e-4)
- CCDC137: (validated, p 3.32e-4)
- CCDC71L: (potential, p 5.78e-4)
- CCNA2: (validated, p 4.21e-4)
- CCNB1: (validated, p 2.79e-5)
- CCNB2: (validated, p 4.98e-5)
- CCNE1: (validated, p 1.84e-6)
- CCNF: (validated, p 1.71e-4)
- CCNQ: (potential, p 6.28e-4)
- CDC20: (validated, p 2.16e-6)
- CDC25C: (validated, p 5.09e-6)
- CDC45: (validated, p 1.81e-4)
- CDC6: (validated, p 3.11e-4)
- CDCA3: (validated, p 2.75e-7)
- CDCA5: (validated, p 4.34e-5)
- CDCA8: (validated, p 1.84e-4)
- CDCP1: (validated, p 3.32e-4)
- CDK1: (validated, p 1.04e-5)
- CDK5 (cyclin dependent kinase 5): (potential, p 5.91e-4)
- CDKN3: (validated, p 1.62e-6)
- CENPA (centromere protein A): (potential, p 2.66e-7)
- CENPF: (validated, p 2.58e-7)
- CENPI: (potential, p 1.95e-5)
- CENPM: (validated, p 6.97e-4)
- CENPO: (validated, p 4.08e-4)
- CENPW: (validated, p 2.84e-4)
- CEP55: (validated, p 1.50e-7)
- CERCAM: (validated, p 9.12e-4)
- CFHR1: (validated, p 9.07e-4)
- CHAF1B: (validated, p 8.14e-5)
- CHCHD6: (potential, p 7.47e-4)
- CHEK1: (validated, p 3.61e-5)
- CHEK2: (validated, p 6.88e-4)
- CHPF2: (validated, p 8.80e-4)
- CHRDL2: (validated, p 9.06e-4)
- CHTF18: (potential, p 9.33e-4)
- CKAP2L: (potential, p 8.82e-4)
- CKAP4: (validated, p 5.67e-5)
- CKS2: (potential, p 7.50e-4)
- CLIC3: (validated, p 9.51e-4)
- CLMP: (validated, p 1.99e-6)
- COL22A1: (validated, p 9.75e-4)
- COPG1: (validated, p 6.79e-4)
- COX6A1: (potential, p 1.27e-4)
- CPA4: (validated, p 3.14e-6)
- CPOX: (validated, p 6.77e-5)
- CR2: (potential, p 1.38e-4)
- CRELD2: (validated, p 6.55e-4)
- CYP2C9: (validated, p 6.85e-4)
- DCBLD2: (validated, p 3.26e-4)
- DCUN1D5: (validated, p 3.94e-4)
- DEPDC1: (potential, p 5.72e-6)
- DEPDC1B: (validated, p 1.83e-4)
- DLGAP5: (validated, p 5.02e-4)
- DNAH14: (validated, p 1.08e-4)
- DNTTIP1: (validated, p 5.82e-7)
- DRAP1: (validated, p 7.94e-4)
- DTL: (potential, p 1.50e-4)
- DTYMK: (validated, p 1.97e-4)
- DUS1L: (validated, p 2.07e-5)
- E2F1: (potential, p 6.62e-5)
- E2F7: (potential, p 5.02e-4)
- E2F8: (potential, p 6.44e-4)
- EBP: (potential, p 8.33e-4)
- ECT2: (potential, p 1.88e-6)
- EDEM2: (potential, p 2.19e-5)
- EEF1AKMT4 (EEF1A lysine methyltransferase 4): (validated, p 5.94e-5)
- EFEMP1: (potential, p 5.17e-4)
- EGFL6: (validated, p 5.14e-4)
- EIF5A: (validated, p 1.27e-5)
- EME1: (potential, p 3.16e-6)
- ENSG00000256514: (validated, p 2.30e-5)
- ERFE: (validated, p 7.74e-5)
- ERGIC3: (potential, p 1.21e-4)
- ESPL1: (potential, p 3.13e-4)
- EXO1: (validated, p 6.77e-5)
- F2: (validated, p 4.97e-4)
- FAAP24: (validated, p 4.27e-4)
- FABP5 (fatty acid binding protein 5): (validated, p 3.43e-4)
- FKBP10: (validated, p 4.93e-6)
- FKBP11: (validated, p 1.71e-6)
- FOXM1 (forkhead box M1): (validated, p 6.03e-6)
- FZD2: (validated, p 9.98e-4)
- G6PC3: (potential, p 1.48e-4)
- GALNT2: (validated, p 3.41e-4)
- GEN1: (potential, p 7.06e-4)
- GFAP: (potential, p 9.72e-5)
- GFPT2: (validated, p 6.06e-4)
- GLB1 (galactosidase beta 1): (potential, p 4.63e-4)
- GLMP: (potential, p 6.88e-5)
- GLRX2: (potential, p 8.26e-7)
- GNB1L: (validated, p 7.33e-4)
- GPC1: (potential, p 3.26e-4)
- GPR15LG: (potential, p 4.94e-5)
- GPSM2: (validated, p 6.14e-4)
- GPX8: (potential, p 7.19e-4)
- GTF3A: (potential, p 4.36e-4)
- GTSE1: (validated, p 8.71e-7)
- H2BC18: (validated, p 4.97e-4)
- HAMP: (validated, p 2.97e-5)
- HIKESHI: (potential, p 3.34e-4)
- HJURP: (validated, p 9.81e-6)
- HM13: (validated, p 5.22e-5)
- HMBS: (potential, p 8.59e-5)
- HMMR: (validated, p 1.22e-7)
- HP: (validated, p 6.87e-5)
- HROB: (validated, p 8.81e-4)
- HSBP1: (potential, p 2.21e-4)
- HSH2D: (validated, p 5.23e-4)
- HSPB1: (potential, p 8.89e-4)
- HYOU1: (validated, p 9.86e-4)
- IGF2BP3: (validated, p 8.24e-6)
- IGFN1: (validated, p 5.51e-4)
- IL20RB: (validated, p 6.21e-4)
- IL27RA (interleukin 27 receptor subunit alpha): (potential, p 7.70e-4)
- IMPDH1: (validated, p 1.09e-4)
- INHBE: (validated, p 4.72e-4)
- IQGAP3: (validated, p 9.32e-7)
- ISG15: (validated, p 4.47e-4)
- ITPA: (potential, p 6.41e-4)
- JMJD4: (potential, p 2.81e-4)
- JOSD2: (potential, p 3.21e-4)
- JPT1: (validated, p 6.88e-5)
- KCNK1: (potential, p 5.42e-4)
- KCNMB3: (validated, p 9.35e-4)
- KCNN4: (validated, p 1.44e-4)
- KCTD17: (validated, p 2.75e-4)
- KDELR3: (validated, p 2.30e-4)
- KIF11: (validated, p 4.41e-4)
- KIF18A: (validated, p 3.15e-5)
- KIF18B: (validated, p 7.94e-8)
- KIF20A: (validated, p 1.58e-6)
- KIF23 (kinesin family member 23): (validated, p 2.37e-6)
- KIF4A (kinesin family member 4A): (validated, p 2.40e-6)
- KLHL4: (potential, p 1.46e-4)
- KNSTRN: (potential, p 4.79e-4)
- KNTC1: (validated, p 1.37e-7)
- KPNA2: (potential, p 3.93e-6)
- KRT19: (validated, p 7.42e-4)
- L1CAM: (validated, p 1.01e-4)
- LAGE3: (potential, p 1.90e-5)
- LBP: (validated, p 2.47e-5)
- LGALS1: (validated, p 1.96e-5)
- LGALS3BP: (validated, p 2.64e-4)
- LOXL1 (lysyl oxidase like 1): (validated, p 1.57e-4)
- LOXL2 (lysyl oxidase like 2): (potential, p 1.58e-4)
- LRP8: (validated, p 2.64e-4)
- LRRC3: (potential, p 2.62e-6)
- LSM4: (potential, p 6.52e-4)
- MAD2L1: (validated, p 1.11e-4)
- MAGED1 (MAGE family member D1): (potential, p 4.24e-6)
- MAGED4B: (validated, p 2.22e-5)
- MALSU1: (validated, p 9.62e-5)
- MAP1LC3C: (potential, p 5.98e-5)
- MAP2K2: (potential, p 5.03e-5)
- MAP3K12: (potential, p 4.55e-5)
- MAT1A: (validated, p 1.14e-4)
- MATR3: (potential, p 9.69e-5)
- MC1R: (validated, p 4.39e-4)
- MCTS1: (validated, p 3.68e-8)
- MELK: (validated, p 6.54e-7)
- METTL1 (methyltransferase 1, tRNA methylguanosine): (validated, p 4.25e-7)
- MMP12: (validated, p 1.67e-4)
- MND1: (potential, p 2.62e-4)
- MOCOS: (validated, p 2.20e-4)
- MPG: (validated, p 2.94e-7)
- MPZL1: (potential, p 3.30e-6)
- MRPL18 (mitochondrial ribosomal protein L18): (potential, p 3.23e-4)
- MRPS12: (validated, p 5.46e-4)
- MXD3: (validated, p 2.11e-6)
- MYBL2: (validated, p 2.73e-6)
- MYDGF (myeloid derived growth factor): (potential, p 7.25e-5)
- MZT2A: (potential, p 3.82e-5)
- NACC1: (potential, p 9.36e-4)
- NAMPT: (potential, p 8.70e-4)
- NCAPG2: (potential, p 3.67e-4)
- NCS1: (potential, p 7.13e-4)
- NEK2: (validated, p 6.90e-6)
- NME1: (validated, p 5.84e-6)
- NME1-NME2: (validated, p 5.49e-8)
- NME2: (validated, p 4.34e-4)
- NME4: (validated, p 1.16e-7)
- NOMO2: (validated, p 3.77e-6)
- NOMO3: (validated, p 8.94e-7)
- NOPCHAP1: (validated, p 1.08e-4)
- NPIPB15 (nuclear pore complex interacting protein family member B15): (validated, p 3.65e-5)
- NPM3: (validated, p 4.27e-4)
- NUDT1: (validated, p 7.31e-6)
- NUDT5: (validated, p 4.92e-5)
- NUF2: (validated, p 7.05e-6)
- NUMBL: (validated, p 2.72e-7)
- NUSAP1: (validated, p 1.24e-4)
- NUTF2: (validated, p 3.40e-4)
- OAF: (potential, p 5.99e-4)
- OIP5: (validated, p 3.01e-4)
- ORC1: (potential, p 4.73e-5)
- ORC6: (validated, p 5.40e-6)
- OST4: (potential, p 6.04e-6)
- OXLD1: (validated, p 5.39e-4)
- P3H4: (validated, p 6.94e-5)
- P4HB: (potential, p 5.26e-6)
- PAEP: (validated, p 5.12e-7)
- PANX2: (potential, p 9.15e-5)
- PAQR4: (validated, p 6.72e-5)
- PARPBP: (validated, p 7.89e-6)
- PBK: (potential, p 1.39e-4)
- PCBP3: (validated, p 8.45e-4)
- PCLAF: (validated, p 1.54e-4)
- PDCD5: (validated, p 1.23e-5)
- PDIA3: (potential, p 6.14e-6)
- PDIA4: (potential, p 5.10e-5)
- PDZD11: (potential, p 2.58e-4)
- PEDS1: (validated, p 3.74e-4)
- PFDN2: (validated, p 5.41e-4)
- PFN4: (validated, p 3.87e-4)
- PGP: (potential, p 6.23e-4)
- PIGT: (potential, p 2.89e-5)
- PIMREG: (validated, p 1.73e-4)
- PKMYT1: (validated, p 5.09e-5)
- PKP3: (validated, p 7.04e-4)
- PLA2G15: (potential, p 2.15e-4)
- PLEKHS1: (potential, p 4.03e-4)
- PLIN3: (validated, p 2.69e-5)
- PLK1: (validated, p 5.99e-8)
- PLOD1: (potential, p 6.48e-4)
- PLOD2 (procollagen-lysine,2-oxoglutarate 5-dioxygenase 2): (validated, p 2.44e-4)
- PLTP: (validated, p 3.18e-6)
- PLXNB3: (validated, p 4.54e-6)
- PMM2: (validated, p 1.71e-4)
- POLA2: (potential, p 4.97e-4)
- PON2: (validated, p 1.36e-4)
- PPIA: (potential, p 4.53e-4)
- PPIB: (validated, p 8.14e-5)
- PPP1R14B: (validated, p 3.43e-7)
- PPP1R1A: (validated, p 3.26e-4)
- PRADC1: (potential, p 8.07e-4)
- PRAME: (validated, p 5.60e-4)
- PRICKLE3: (potential, p 8.60e-4)
- PSENEN: (validated, p 4.94e-6)
- PSMA7: (potential, p 7.71e-4)
- PSMB4: (potential, p 1.59e-5)
- PTPRH (protein tyrosine phosphatase receptor type H): (validated, p 9.40e-4)
- PTTG1: (validated, p 1.24e-5)
- PYCR1: (validated, p 1.36e-4)
- PYGB: (validated, p 1.58e-4)
- QSOX1: (validated, p 7.21e-8)
- QTGAL (queuosine-tRNA galactosyltransferase): (validated, p 3.63e-4)
- R3HDM4 (R3H domain containing 4): (validated, p 3.08e-4)
- RAB5IF: (validated, p 7.17e-6)
- RACGAP1: (potential, p 5.95e-4)
- RAD51: (validated, p 6.47e-5)
- RAD51AP1: (potential, p 4.98e-5)
- RAD54B: (validated, p 8.76e-4)
- RAD54L: (validated, p 1.94e-5)
- RAN (RAN, member RAS oncogene family): (potential, p 6.89e-4)
- RCC1: (validated, p 3.04e-4)
- RECQL4: (validated, p 2.80e-4)
- RFC4: (validated, p 7.03e-5)
- RFLNA (refilin A): (validated, p 5.24e-5)
- RHBDD3: (validated, p 3.95e-5)
- RHEB: (potential, p 6.85e-5)
- RIOX2: (potential, p 2.44e-4)
- RIPK2: (potential, p 5.76e-4)
- RPL22L1: (validated, p 1.76e-6)
- RPL26L1: (potential, p 8.83e-5)
- RPN2: (potential, p 2.48e-4)
- RPS2: (validated, p 3.68e-4)
- RRBP1: (potential, p 5.39e-4)
- RRM2: (validated, p 1.59e-7)
- RUMY2: (potential, p 4.63e-5)
- RUNX2: (validated, p 1.61e-4)
- S100A11: (validated, p 4.28e-5)
- S100A16: (potential, p 4.71e-4)
- S100A2: (potential, p 6.73e-4)
- SAA1: (validated, p 6.77e-5)
- SAA2: (validated, p 2.44e-4)
- SAA2-SAA4 (SAA2-SAA4 readthrough): (validated, p 4.66e-5)
- SAMD1: (potential, p 6.49e-4)
- SDC1: (potential, p 9.01e-4)
- SEMA3C: (potential, p 1.12e-4)
- SERPINA3: (validated, p 9.92e-4)
- SERPINE2: (potential, p 6.53e-5)
- SHC1: (potential, p 3.15e-4)
- SHCBP1: (validated, p 2.85e-6)
- SLC12A5: (validated, p 1.48e-4)
- SLC19A1: (validated, p 8.88e-4)
- SLC25A22: (potential, p 3.83e-4)
- SLC35A2: (potential, p 1.01e-5)
- SLC38A5: (validated, p 3.10e-6)
- SLC39A11: (potential, p 6.50e-4)
- SLC50A1: (validated, p 9.68e-4)
- SLC52A2: (validated, p 2.06e-4)
- SLC5A6: (potential, p 6.30e-4)
- SLC6A15: (potential, p 3.10e-4)
- SLC7A5: (validated, p 6.51e-5)
- SNORC: (validated, p 5.58e-4)
- SNRPB: (potential, p 6.38e-5)
- SNRPE: (potential, p 4.65e-4)
- SPC24: (validated, p 9.67e-5)
- SPTBN2: (validated, p 9.00e-4)
- SRM: (validated, p 1.27e-4)
- SSR4 (signal sequence receptor subunit 4): (potential, p 5.84e-6)
- STEAP3: (validated, p 3.10e-4)
- STIL (STIL centriolar assembly protein): (potential, p 5.05e-4)
- STK32C: (potential, p 7.10e-7)
- SYCE1L (synaptonemal complex central element protein 1 like): (validated, p 3.48e-4)
- TACC3: (validated, p 1.36e-5)
- TAF10: (validated, p 3.95e-5)
- TARBP2: (validated, p 5.27e-4)
- TEDC2: (potential, p 1.45e-5)
- TFAP2A: (validated, p 4.49e-5)
- TFG (trafficking from ER to golgi regulator): (potential, p 7.60e-7)
- TFPI2: (validated, p 5.64e-4)
- TGM5: (potential, p 1.50e-4)
- TICAM2 (TIR domain containing adaptor molecule 2): (validated, p 3.07e-5)
- TK1: (validated, p 5.34e-4)
- TMED3: (potential, p 5.18e-6)
- TMED9 (transmembrane p24 trafficking protein 9): (potential, p 3.30e-4)
- TMEM132A: (validated, p 3.25e-4)
- TMEM208: (potential, p 7.97e-4)
- TMEM258: (potential, p 1.75e-4)
- TMEM44: (validated, p 8.61e-4)
- TMEM70: (potential, p 7.67e-4)
- TNFRSF12A (TNF receptor superfamily member 12A): (potential, p 7.22e-5)
- TNNT1 (troponin T1, slow skeletal type): (validated, p 2.21e-5)
- TONSL (tonsoku like, DNA repair protein): (potential, p 1.01e-5)
- TOP2A: (validated, p 3.57e-6)
- TOR3A: (validated, p 3.13e-4)
- TPD52: (potential, p 4.72e-4)
- TPX2: (validated, p 4.20e-8)
- TRAF7: (potential, p 7.21e-6)
- TRAIP: (validated, p 6.61e-4)
- TRIM16: (potential, p 2.08e-4)
- TRIP13: (validated, p 1.84e-7)
- TROAP: (validated, p 1.28e-5)
- TRPT1: (potential, p 6.69e-4)
- TSPAN10: (validated, p 3.40e-4)
- TTK: (validated, p 1.96e-5)
- TTPAL: (potential, p 1.39e-4)
- TUBA1B (tubulin alpha 1b): (validated, p 6.78e-6)
- TUBA1C: (validated, p 9.20e-6)
- TUBB2A: (potential, p 5.26e-5)
- TUBB2B: (validated, p 2.60e-4)
- TUBB3: (validated, p 1.17e-6)
- TXNDC17: (validated, p 3.73e-6)
- UBE2C: (validated, p 2.92e-7)
- UBE2S (ubiquitin conjugating enzyme E2 S): (validated, p 1.85e-5)
- UGT1A10: (validated, p 1.99e-8)
- UGT1A8 (UDP glucuronosyltransferase family 1 member A8): (validated, p 9.87e-6)
- UHRF1: (validated, p 1.80e-4)
- UNC119: (validated, p 1.13e-4)
- UNC5A: (potential, p 1.36e-4)
- UQCC6: (potential, p 4.06e-4)
- UQCRQ: (potential, p 1.21e-4)
- VENTX: (validated, p 3.99e-6)
- VKORC1: (validated, p 4.59e-5)
- VPS9D1: (potential, p 2.88e-5)
- VSTM2L: (potential, p 5.20e-5)
- XPO6: (validated, p 1.42e-4)
- XRCC2: (potential, p 5.74e-4)
- YIPF2 (Yip1 domain family member 2): (potential, p 7.33e-4)
- ZHX1-C8orf76: (validated, p 1.97e-5)
- ZNHIT1: (validated, p 6.15e-4)
- ZP3: (validated, p 3.35e-4)

Gene class: Unfavorable prognostic genes in Kidney Renal Clear Cell Carcinoma (validation)
